cell dedifferentiation (GO:0043697)
Drosophila melanogaster, FlyEnrichr library GO Biological Process GeneRIF Predicted zscore

Set type: genes predicted for the term from their co-expression with genes already linked to it

Genes (14):
Ada3, Chro, CoRest, CtBP, egg, gro, jing, pnut, pod1, Prp40, pzg, rump, tgo, Utx
